GO term: regulation of telomere maintenance via telomerase
Species: Saccharomyces cerevisiae S288C
Database: Gene Ontology annotations
Description: Any process that modulates the frequency, rate or extent of the addition of telomeric repeats by telomerase.
Identifier: GO:0032210
Parent terms: is a regulation of telomere maintenance via telomere lengthening; is a regulation of DNA biosynthetic process
Regulates: regulates telomere maintenance via telomerase
Child terms with annotated genes: negative regulation of telomere maintenance via telomerase (4); positive regulation of telomere maintenance via telomerase (2)
Aspect: biological process
Evidence codes: IBA biological aspect of ancestor; IDA direct assay; IGI genetic interaction; IMP mutant phenotype; NAS non-traceable author statement

Genes annotated directly (6):
- CDC13 (telomere-binding protein CDC13): involved in, IGI with STN1 PMID:11046137; IGI with YKU80 PMID:11046137; IGI with YKU70 PMID:11046137; NAS PMID:19043074; 2 more
- CDC28 (cyclin-dependent serine/threonine-protein kinase CDC28): involved in, IGI with CDC13 PMID:19135888
- EST1 (Est1p): involved in, IDA PMID:27659693
- STN1 (Stn1p): involved in, NAS PMID:19043074
- TEN1 (Ten1p): involved in, NAS PMID:19043074
- TGS1 (RNA methyltransferase): involved in, IMP PMID:18273059; IMP PMID:18840651

Complexes and other annotated entities (1):
- CST complex: involved in, NAS PMID:19043074

Further genes annotated to more specific terms (5):
- HSP82 (Hsp90 family chaperone HSP82)
- PIF1 (DNA helicase PIF1)
- PXR1 (telomerase inhibitor)
- SBA1 (Hsp90 cochaperone SBA1)
- TBF1 (Tbf1p)
